# associative learning

Organism: Homo sapiens
Source: miEAA, miRPathDB GO Biological process mature

microRNAs (6):
hsa-miR-101-3p, hsa-miR-199a-5p, hsa-miR-199b-5p, hsa-miR-29a-3p, hsa-miR-29c-3p, hsa-miR-892b
